female stress incontinence
Saccharomyces cerevisiae S288C, Alliance of Genome Resources disease annotations

Identifier: DOID:724
Synonyms: female urinary stress incontinence
Parent terms: is a bladder disease; is a Urinary Incontinence, Stress
Evidence codes: IEA electronic annotation

Associated genes (1):
- SST2 (GTPase-activating protein SST2): marker via orthology, IEA based on Rgs2 (Rno)
